Organism: Xenopus laevis
Source: Gene Ontology annotations
Aspect: biological process
Evidence codes: IEA electronic annotation; ISS sequence or structural similarity

Genes annotated directly (2):
- hormad1.S (HORMA domain containing 1 S homeolog): acts upstream of or within, ISS
- spo11.S (SPO11 initiator of meiotic double strand breaks S homeolog): acts upstream of or within, IEA

GO term: meiotic DNA double-strand break formation
The cell cycle process in which double-strand breaks are generated at defined hotspots throughout the genome during meiosis I. This results in the initiation of meiotic recombination.
Identifier: GO:0042138
Parent terms: is a DNA metabolic process; is a meiosis I cell cycle process
